LTBP2
Homo sapiens, miEAA, miRTarBase mature

microRNAs (33):
hsa-miR-1225-3p, hsa-miR-1233-3p, hsa-miR-150-5p, hsa-miR-2116-3p, hsa-miR-3138, hsa-miR-3165, hsa-miR-3184-3p, hsa-miR-3190-5p, hsa-miR-335-5p, hsa-miR-3622a-5p, hsa-miR-3922-5p, hsa-miR-3940-3p, hsa-miR-4270, hsa-miR-4423-3p, hsa-miR-4435, hsa-miR-4441, hsa-miR-4487, hsa-miR-4520-3p, hsa-miR-4708-3p, hsa-miR-4713-5p, hsa-miR-4753-5p, hsa-miR-4755-3p, hsa-miR-486-5p, hsa-miR-532-3p, hsa-miR-5582-5p,
hsa-miR-6075, hsa-miR-6730-5p, hsa-miR-6754-5p, hsa-miR-6806-5p, hsa-miR-6850-3p, hsa-miR-6880-5p, hsa-miR-7113-5p, hsa-miR-8071
